# Respiratory system_CT1_tracheobronchial goblet cell

Organism: Homo sapiens
Source: Harmonizome dataset HuBMAP ASCT+B Annotations
Set type: cell type
Association: gene-cell type associations from curated genetic association studies
Measurement: association by various assays and literature curation

Genes (12):
- SPDEF (SAM pointed domain containing ETS transcription factor)
- MUC5AC (mucin 5AC, oligomeric mucus/gel-forming)
- PCDH7 (protocadherin 7)
- AGR2 (anterior gradient 2, protein disulphide isomerase family member)
- FXYD3 (FXYD domain containing ion transport regulator 3)
- SLC4A11 (solute carrier family 4 member 11)
- CDH1 (cadherin 1)
- TFF2 (trefoil factor 2)
- ELF3 (E74 like ETS transcription factor 3)
- MUC5B (mucin 5B, oligomeric mucus/gel-forming)
- TSPAN1 (tetraspanin 1)
- EPCAM (epithelial cell adhesion molecule)

Link: http://purl.obolibrary.org/obo/CL_0019003
